phospholipase C-activating dopamine receptor signaling pathway
Homo sapiens, Gene Ontology annotations

A phospholipase C-activating receptor G protein-coupled receptor signaling pathway initiated by dopamine binding to its receptor on the surface of a target cell, and ending with the regulation of a downstream cellular process, e.g. transcription.

Identifier: GO:0060158
Parent terms: is a phospholipase C-activating G protein-coupled receptor signaling pathway; is a G protein-coupled dopamine receptor signaling pathway
Aspect: biological process
Evidence codes: IBA biological aspect of ancestor; IDA direct assay; IEA electronic annotation; IGI genetic interaction; TAS traceable author statement

Genes annotated directly (6):
- DRD5 (dopamine receptor D5): involved in, TAS PMID:9457173; IEA
- DRD2 (dopamine receptor D2): acts upstream of or within, IGI with DRD1 PMID:17194762
- GNA14 (G protein subunit alpha 14): involved in, IBA
- GNA11 (G protein subunit alpha 11): involved in, IBA
- DRD1 (dopamine receptor D1): involved in, IDA PMID:1282671; IEA
- DRD4 (dopamine receptor D4): involved in, IDA PMID:1840645
